Phenotype: neuroendocrine cell
Species: Danio rerio
Database: ZFIN single-gene phenotypes, by affected structure or process
Description: A neuron that has the specialized function to produce and secrete hormones, and that constitutes, in whole or in part, an endocrine organ or system.
Identifier: ZFA:0009098
Synonyms: neurosecretory cell
Parent terms: is a endocrine cell; is a electrically responsive cell
Child terms with annotated genes: chromaffin cell (1)
Aspect: zebrafish anatomy

Genes whose perturbation gives this phenotype (2):
- sim1a (SIM bHLH transcription factor 1a): (decreased amount) WT + MO1-sim1a ZDB-PUB-060517-26
- otpb (orthopedia homeobox b): (poorly differentiated) WT + MO2-otpb ZDB-PUB-061229-16; (decreased amount) WT + MO2-otpb ZDB-PUB-061229-16

Further genes annotated to more specific terms (1):
- tnnt2a (troponin T type 2a (cardiac))
